Organism: Rattus norvegicus
Source: miEAA, miRWalk GO mature

microRNAs (2):
- rno-miR-494-3p
- rno-miR-146a-5p

microRNA set: GO0048730 epidermis morphogenesis
